cohesin complex
Arabidopsis thaliana, Gene Ontology annotations

A protein complex that is required for sister chromatid cohesion in eukaryotes. The cohesin complex forms a molecular ring complex, and is composed of structural maintenance of chromosomes (SMC) and kleisin proteins. For example, in yeast, the complex is composed of the SMC proteins Smc1p and Smc3p, and the kleisin protein Scc1p. In vertebrates, the complex is composed of the SMC1 (SMC1A or SMC1B) and SMC3 heterodimer attached via their hinge domains to a kleisin (RAD21, REC8 or RAD21L) which links them, and one STAG protein (STAG1, STAG2 or STAG3).

Identifier: GO:0008278
Synonyms: SMC/kleisin ring complex
Parent terms: is a protein-containing complex; part of chromosome
Child terms with annotated genes: mitotic cohesin complex (1)
Aspect: cellular component
Evidence codes: IBA biological aspect of ancestor; IEA electronic annotation; ISS sequence or structural similarity

Genes annotated directly (4):
- TTN8 (Structural maintenance of chromosomes (SMC) family protein): part of, IEA; IBA; ISS PMID:11846874
- SCC3 (sister-chromatid cohesion protein 3): part of, IBA
- TTN7 (Structural maintenance of chromosomes (SMC) family protein): part of, ISS PMID:11846874
- SYN1 (Rad21/Rec8-like family protein): part of, IEA; IBA; ISS PMID:11276426

Genes annotated directly: part of, IEA; IBA (4):
AT4G05360, SYN2, SYN3, SYN4
